Set: FGFR4 human kinase ARCHS4 coexpression
Species: Homo sapiens
Database: Enrichr library ARCHS4 Kinases Coexp
Set type: genes whose expression correlates most with the named gene across public RNA-seq samples
Resource: http://amp.pharm.mssm.edu/archs4

Genes (299):
A1CF, A2M, ABCC2, ABCC6, ABCC6P1, ABCG5, ABCG8, AC005077.14, ACAA1, ACSS3, ADH6, AFP, AGFG2, AGMAT, AGT, AGXT, AHCY, AHSG, AJUBA, ALB, ALDH18A1, ALDH4A1, AMBP, ANG, ANGPTL8,
APCS, APOA2, APOA5, APOB, APOC1, APOC4-APOC2, APOE, APOH, APOM, ARFGAP1, ARHGEF10L, ARHGEF16, ARSL, ASGR1, ASGR2, ASL, ASPSCR1, ATRN, BCAM, BCAR1, BPIFB2, C1orf115, C2, C2orf72, C3,
C4A, C4B_2, C5, C8G, CAMSAP3, CARD10, CBS, CCDC183, CDC42EP1, CERS2, CFI, CGN, CHDH, CHPF, CHRD, CLUH, COASY, COL18A1, COL27A1, COL9A3, CP, CPB2, CPN1, CPN2, CRB3,
CREB3L3, CRLF1, CUL7, CYP4F12, DAG1, DCDC2, DGKK, DHCR7, DHRS2, DNAJC22, DQX1, EFNA2, EIF3C, ENTPD6, EPHB4, EPS8L2, EPS8L3, ERBB2, ERBB3, ERF, ESRP2, ETV4, F10, F11, F11R,
F12, F2, F5, F7, FABP1, FASN, FBXO31, FGA, FGFR3, FGG, FGL1, FMO5, FOXA3, FOXP4, FRAS1, FTCD, G6PC1, GCKR, GCN1, GDF15, GGT1, GJB1, GLDC, GLTPD2, GLUD1,
GLYCTK, GOLT1A, GPC3, GPRC5C, GPT2, GRB7, HGD, HGFAC, HKDC1, HLF, HNF4A, HPD, HPN, HPX, HYAL1, HYOU1, ID1, IGF2, IGF2BP1, IGFBP1, IGSF1, INHBC, IPO4, ISM2, ITIH1,
ITIH2, ITIH3, KIF12, KLB, LAMA5, LARGE2, LGR4, LLGL2, LRP5, LSR, MAT1A, MATN3, MGAT4B, MLXIPL, MMP15, MOGS, MPST, MST1, MST1L, MST1P2, MUCL1, MVD, NACC1, NECTIN2, NEU4,
NHSL3, NKD1, NOMO1, NOMO2, NOTUM, NR0B2, NR1H4, NR2F6, NR5A1, OBSL1, OPLAH, OR2I1, ORM1, ORM2, ORMDL3, P4HB, PABPC1L, PAH, PALM3, PAQR9, PC, PCK2, PCSK6, PCSK9, PCYT2,
PDIA4, PIPOX, PKLR, PLCG1, PLCXD1, PLXNB1, POLRMT, POR, PPP6R2, PROC, PRODH2, PROZ, PSMD3, PTBP1, PTPRF, PTPRU, PYCR1, QPRT, RAB17, RABL6, RARRES2, RBP4, RECQL4, REEP6, RELN,
RFNG, RNF128, RP11-404G16.2, RRBP1, RTKN, SAA4, SACK1G, SACK1H, SAPCD2, SARDH, SCAP, SCARB1, SCGB2A2, SCRIB, SEMA4G, SEPHS2, SERPINA1, SERPINA11, SERPINA3, SERPINA4, SERPINA5, SERPINA6, SERPINA7, SERPIND1, SERPINF2,
SLC12A4, SLC13A5, SLC17A2, SLC17A9, SLC22A31, SLC25A1, SLC25A10, SLC26A1, SLC26A6, SLC29A2, SLC2A4RG, SLC38A3, SLC39A14, SLC39A5, SLC39A7, SLC43A1, SLC4A2, SLC5A6, SLC5A9, SMG5, SMLR1, SMPD4, SNORC, SOAT2, SP5,
SPR, SSTR5, STARD10, SULT2A1, TEAD4, TF, TJP2, TM4SF5, TM9SF4, TMEM37, TMEM63B, TMPRSS6, TRAF7, TRIM15, TRIM28, TRIM50, UGT2B10, VARS1, VIL1, VTN, VWA1, VWCE, ZNF511-PRAP1, ZNF512B
